microRNA set: AC018633.4
Species: Homo sapiens
Database: miEAA, NPInter mature

microRNAs (10):
hsa-miR-190b-5p, hsa-miR-16-1-3p, hsa-miR-424-5p, hsa-miR-190a-5p, hsa-miR-15b-5p, hsa-miR-195-3p, hsa-miR-31-5p, hsa-miR-338-3p, hsa-miR-497-3p, hsa-miR-103a-2-5p
